Transcription factor: MYR2 (AT3G04030) (part 3 of 5)
Species: Arabidopsis thaliana
Database: AGRIS AtRegNet

DAP-seq targets, PMID 27203113, continued:
AT2G13710, AT5G36125, MYB5, RHD1, AT1G56670, AT4G22180, AT2G15695, RGLG1, AT2G42960, AST91, SWN, AT1G33530, ERD5, AT1G56233, AT4G22440, AT2G14690, AT3G26040, AT5G40382, AT5G40140, TPS2, APC7, NAP1;3, XND1, MYC4, CNGC1,
DWA3, LECRKA4.2, AT4G27250, BMY3, AT5G63550, GSTT1, AT2G43340, AT1G63170, AT3G58240, AT2G01600, AT1G48570, EEL, RIC10, AT3G15115, PPC2, AT5G05790, AT2G13320, CHR4, AT4G26600, AT5G18470, bZIP5, SEP4, CYP79C2, AT5G39540, ALDH6B2,
AT2G07570, SUVH3, AT4G37432, AT1G22470, AT5G54630, AT1G26940, AMSH3, AT4G08945, ALE2, TRFL7, AT1G78720, WOX1, ABCB23, IQD14, TOM20-3, AT1G67860, AT1G78800, DIS2, AGL42, SWA1, AT3G13030, ABCB27, AT1G72800, AT3G10970, AT1G03670,
XDH1, AT5G28900, AT4G30150, AT5G37790, AT4G14730, AT3G47160, AT1G17500, TPL, ELP6, BLH2, AT2G17556, ZAT, AT5G46140, AT3G17200, NDPK3, AT2G42720, AT5G04070, AT5G26620, HRGP1, AT5G40490, AT2G29360, AT5G14560, FLA10, AT1G70518, AT1G12672,
NIP1, AT2G40130, AT2G16960, ATSERAT3;1, AT5G10770, AT4G13820, IRT1, AT5G01380, NRPB8A, AT4G17850, AT5G28225, SYCO ARATH, GR-RBP2, AT1G79570, AT1G48650, TRXF1, ARF9, AT5G28310, EXO70F1, AT5G57060, AT1G34570, FAD6, AT5G40300, EMB1586, AT2G42910,
AT2G06410, AT5G09225, AT5G39995, TT2, PUB26, AT4G01870, UBP20, AT1G69252, AT2G28770, HDA9, UCP2, LCR49, AT2G38520, AT5G18200, AT4G01570, AT1G51090, AT2G26370, AT3G15970, AT5G35932, AT3G56720, AT2G46375, SNRK2-8, AT5G14890, AT2G15120, AT3G15800,
AT2G05920, AT4G31805, HCF153, AT5G11290, OPT6, CCH, AT5G19095, TIF3H1, AT1G56620, CCA1, emb2411, CSLD6, AT3G59150, AT1G05340, TIC21, ZFHD1, AT4G25680, NDB2, AGP40, AT4G15160, AT4G16150, IQD23, AT2G46100, AT2G06910, AT5G55980,
AT1G03200, AT3G44800, ASL15, AT1G32250, AT1G54215, AT5G21090, EMB3108, PAL1, AT3G01230, AT5G28740, AT5G35780, AT1G73400, NAP5, GolS5, AT3G24570, TET8, SMC5, TAT7, CLASP, AT2G42150, AT5G64710, PSD3, AT5G11080, AT1G36620, TAPX,
AT2G39805, AT3G42794, AT4G08038, NTMC2T5.2, AT4G39760, ZFP4, TLP1, AT5G03450, AT3G05770, GLA1, AT5G18525, CKI1, AT1G28090, AT2G30700, APK2B, YAB2, AUF1, SRC2, AT1G01760, AT4G22830, AT3G18930, AT3G08570, MAN1, AT5G53720, AT2G31920,
GCD1, AT4G04480, AT5G61220, AT3G44830, AT1G17744, AT3G28720, AT4G35660, AT3G01142, AT3G54930, AT5G26730, AT1G63660, DRH1, AT5G63930, TPS13, MYB30, ENH1, AT1G29080, AT5G10580, SAR1, AT5G50270, SIP1, AT3G30213, PLDP1, AT3G49340, AT4G35733,
BAT5, GCL1, MAKR6, AT5G42840, AT5G24460, AT5G03640, AT1G30340, AT1G36280, TPI, AT3G54880, AT3G15980, AT5G49420, AT4G39140, AT3G25600, AT2G42900, AT5G04480, AT1G71866, AT2G17140, ACC2, STI, CRR3, PNP-A, BAM2, ARI13, ATG13,
AT1G22670, GGH1, CLPS5, AT3G19800, ELF4-L1, AT5G62576, PIN8, AT3G05110, FH6, PPD1, AT1G80500, AT2G29150, AT1G01400, DRP3A, AT1G11060, MUB2, EXO70H8, RLP7, RS2Z32, AT1G74640, AT2G02490, AT4G19740, AT1G24792, LBD14, PFN2,
AT4G33290, AT5G59350, AT3G45220, AT4G08090, CAM6, LIS, HS1, AT4G15715, AT1G72390, AT3G43575, NF-YA8, AT5G09430, AT5G16030, AT5G04420, CHX3, AT3G62850, AT1G21000, SHM3, UMAMIT41, UMAMIT31, AT4G32870, LINC4, RABA6b, AT1G23180, AT3G43870,
ITPK4, PP2-A10, XTH2, AT1G65295, AT2G16380, delta-ADR, AT2G36630, AGL39, AT1G70280, ACI1, AT1G01225, AT1G57610, AT5G28937, GLR2.4, CRF8, AT3G28690, AT2G33735, AT2G34510, AT5G38940, AT2G24380, AT5G28442, FMA, AT3G26742, AT1G77525, AT5G46020,
AT4G20980, AT5G24220, AT3G50123, AT1G70944, AT1G44835, DOG1, MYB48, AT1G51670, RBOHA, AT5G65925, PIL5, BASS2, AT5G05820, AT2G28280, LACS1, IAR4, AT2G17350, MIR173, AT1G75260, AT1G13670, AT2G05760, AT4G17900, AT4G37608, AT2G14440, AT1G49230,
AT5G18650, AT3G55160, AT3G07150, CLPB2, MYB105, AT3G16851, AT5G38520, KCS9, CYP71B10, LAC17, MYB28, DiT1, NF-YC9, AT2G41620, SDR1, KCS2, AT1G23030, EMB3101, AT2G13490, AT1G30800, AT1G20460, AT1G30320, PLC9, CRY1, AT1G78990,
AT5G50370, UBC1, AT1G78020, TMN6, ATU2AF65A, AT3G53890, ACO3, PAKRP1, PSAD-2, AT4G07662, AT2G17115, AT4G34550, WRKY64, MIR393b, AT3G58910, MEF8S, AT1G58150, NAC058, AT-HF, ddf2, PYE, YUC8, AT1G32740, CKX3, VAMP728,
AT4G10140, AT2G25650, AT5G62570, AT1G21286, AT5G28053, AT2G11852, AT2G07704, AT3G13898, UGT75B2, MIR168a, AT4G11190, AT1G21150, AT1G74453, AT3G45710, CID6, AT4G29750, AT5G19250, AT1G11340, TTL2, AT4G10414, AT3G24230, MYB22, AT1G72110, GH9B11, AT1G10652,
RAX2, AT4G09810, CYP87A2, AT3G52490, AT4G28430, AT3G18870, AT5G25102, AT3G32445, AT5G05965, AT5G67430, FAB1A, AT3G42542, LARP6b, AT1G53935, OPT7, UKL2, AT2G04045, AT5G25970, SLD1, AT5G17000, AT5G54790, AT4G23120, RGA1, MAD1, AT2G12408,
AGP5, AT5G27690, TTA1, AT5G38230, MIR169e, PSBW, AT1G36350, AT5G49400, AT4G39110, ATSYTF, AT2G17030, SCRL22, AT3G03240, AT5G65240, AT5G37950, MYB33, AT5G06060, AT4G08570, MEE39, CLO4, DRL1, AT2G29830, RABA4B, AT4G08240, MYB41,
PUB13, AT1G26270, AT4G25020, AT1G65483, AT4G14060, AT5G26290, TBL6, TAF5, AT5G22890, CDF3, AT1G64405, AT5G22020, AT1G30470, AT5G08415, AT5G08450, AT5G44375, AT1G13195, SHA, NF-YB13, APK4, AT1G55915, AT1G79480, AT5G25590, AT5G48490, AT1G10690,
TRFL8, AT5G05140, AT5G15690, AT3G11160, AT3G45242, AT3G21470, AT2G32170, TPPD, ETP2, CSLG3, AT1G62370, AT3G19780, AT3G16200, AT5G51170, AT4G27840, CXE5, KRP2, AT4G07790, AT3G45256, AT5G53800, SDR2, CP33, AT5G10278, Nek7, EMB3144,
AT2G07000, AGD7, RABA4C, AT1G52540, AT1G19900, AT1G62860, SAR2, AT1G68420, TAFII15, AT2G05830, NET4A, AT3G44610, AT3G22142, SRD2, AT1G22440, ARF16, AT3G24820, AT2G09900, AT1G15740, AT4G18950, PERK12, CEN2, AT2G40095, AT3G23605, FAAH,
ADF3, SAUR28, SRS3, AT5G06360, AT1G77880, AT2G37830, AT3G20610, NPQ7, GATA4, WRKY17, AT5G63060, AT5G54910, ATTPS6, AT3G19410, AT3G05860, MYB74, PRP4, AT1G28260, AT5G04690, AT4G26950, AT5G16680, AT2G47320, COI1, AT5G06630, AT4G11300,
ERD4, AT1G68230, AT3G45851, AT5G39861, AT4G12820, AT4G32350, AT5G54010, emb1427, AT2G38550, ABCA3, AT2G46630, AT3G02650, AT1G28630, AT3G55640, AT2G27228, PUM16, AT5G16070, AT5G47540, AT5G16410, SERK4, CRK12, AT2G22120, AT1G66475, P4H2, AT5G10504,
INH3, D6PKL2, AT1G56100, AT3G07660, AT4G04077, AT4G36140, ERL1, AT3G13270, AT2G41480, AT2G26690, ABCB4, AT1G21835, AT3G24680, AT5G46260, AT3G32455, PUR2, AT1G71520, AT5G33380, AT5G48360, AT2G39170, AT1G01910, AT5G20165, AT4G34750, AT2G05700, bHLH39,
AT5G47920, MAM1, AT2G01680, AT1G72620, AT3G10260, AT3G26360, AT2G06541, TLP5, AT2G33845, AT4G16580, FMO, CDSP32, AT5G38900, AT1G56490, AT1G35333, AT4G36700, PHO1;H1, PEPKR2, AT5G35890, AT4G04960, CESA6, AT5G56560, AT2G28080, GPAT7, AT3G19890,
AT4G14490, BIA1, AT5G33175, AT1G61640, AT1G20800, AT3G54940, AT2G05690, MYB120, AT3G12020, AT5G45595, GDPD2, AT4G18815, AT2G13706, AT1G48780, AT4G08347, AT5G41620, AT1G24650, AT4G30490, ERF15, AT1G66880, AT2G07160, WRI1, AT5G35690, AT2G23400, RIC5,
AT2G29970, BSL1, sks10, BPS3, AT5G41760, AGL91, SIM, AT5G65900, AT4G19006, AT2G44010, DOGT1, RANGAP1, AT2G30150, AT3G57586, AT1G54650, AT5G17650, AGL28, AT3G48540, AT5G51795, HAT3.1, PTP1, AT1G61410, AT5G13090, AT5G47210, MC1,
EMB506, AT1G03920, AT5G64880, RAT5, CPK17, AT1G70782, AT3G25572, AT2G41330, GDU1, AT4G00755, PnsB2, MYB72, AT4G37380, AT5G28590, AT1G30200, AT1G11592, BAT1, AT1G61550, AT1G17230, AT2G41580, HAL3A, DOF6, CYP91A2, AT5G10020, AT5G48420,
AT2G21550, AT3G16712, NPR1, AT2G44175, AT1G73580, WRKY14, HB31, AT3G32387, AT5G49215, ERF1, EMB1895, AT5G26286, AT4G19400, UBC17, AT1G79510, AT3G58760, GHR1, AT2G25130, AT1G19840, CRLK1, AT5G36100, AT1G58025, AT5G22480, AT1G59725, AT1G12020,
AT5G51055, AT1G36105, AT1G60060, AT5G18250, bHLH38, AT3G15358, DUF7, CYP716A2, AT3G42174, EIF4A1, SDE3, AT1G22600, AT5G08110, AT1G08110, CYP705A1, UBC11, AT1G63870, FAD2, AT3G42233, AT5G39250, MIR779, AT5G41190, AT3G01810, AT4G07935, AT5G03560,
AT1G26320, AT5G56820, AT3G62950, RLP45, SEC1A, AT1G57690, SIRANBP, AT1G79120, AT4G00905, PP7, CID12, AT3G47210, AT2G41820, MYC3, AT3G61980, SNF7.1, PRK5, AT2G18200, AT3G27600, ELP, AT1G47495, AT5G64550, AT2G13290, AT3G42432, AT1G18290,
AT4G30230, AT4G36860, AT1G71450, PRA1.B6, REME1, PUM12, AT4G38350, AT2G20495, AT5G28662, BHLH32, UEV1D-4, GNL2, MGP, AT5G04090, PRA1.A3, AT4G21250, AT4G13575, MEE47, AUX1, AT5G44760, AT2G05500, TAS1A, AT4G20770, AT5G07650, AT5G13548,
AP2, PGAZAT, AT3G12860, AT1G23690, AT1G23530, AT1G42530, AT2G46490, AT2G36290, AT3G18145, CPI1, AT3G13500, AT3G07260, CYCA1;1, ATRER1C1, HPL1, AT4G21360, AT5G41510, PFA-DSP1, BXL1, AT2G26695, AT3G15910, AT3G51340, CYCP4;3, AT1G61240, AT5G19165,
AT2G04845, AT5G53410, URE, AT2G28671, AT2G45540, CAF2, MP, AT3G49480, AT5G53220, AT1G11330, AT5G24320, AT5G10200, GRF7, ATPC2, BLH11, AT1G11112, AIB, AT4G18500, NAM, BRG1, AT1G72100, AT4G14260, AT2G32850, AT4G25040, MBD3,
ABCB13, AT5G51790, AT2G25070, AT2G38710, YSL4, AT2G18370, AT4G01210, IMPL2, AT2G36560, AT4G04690, PAP13, AT1G65200, CPL1, mtLPD2, AT5G55896, DGL1, AT4G11750, AT3G63040, AT4G35130, RLP56, RHS19, AT5G64320, ABIL3, AT1G04420, ADK2,
AT3G60260, TOC33, AT1G15480, UCP5, TSL, FIB2, AT1G54500, AT5G51220, PDLP7, LOH1, AT1G78910, MIR417, AT2G38920, TIC, AT2G05632, bZIP6, AT3G55795, AT1G35830, EXO70H3, AT5G13250, AT3G46540, ARV1, AT3G23685, AT1G16810, AT1G62410,
AT1G17930, AT1G80960, AT2G13623, AT3G62570, AT4G38890, AT1G56120, AT1G56630, NRPB6B, DOF2, AT3G14800, AT5G10730, AT2G21110, SHY2, AT2G39420, AT5G03110, AT2G41870, AT2G16895, DSPTP1, AT2G29260, AT3G24715, AT5G22791, tny, CRF3, IQD1, CBL2,
AT3G06180, AT5G25440, LWD2, XIE, TOPP6, AT1G42650, AT1G55590, AT1G08160, SCRM2, AT4G33145, AT5G67610, AT4G29310, AT3G55700, AT1G48730, AT3G53470, AT2G33550, AT5G44925, AT2G37470, AT4G15520, AT1G28310, AT5G41960, AT3G57780, AT1G44790, AT5G33240, AT2G30933,
SEP1, NPY3, AT3G27970, MEF3, AT4G25770, AT5G46871, AT5G28000, HMT3, AT2G28370, HSI2, AT4G24860, RAB8, FRL2, RAB8C, RCK, AT5G22780, AT3G58640, AT2G12330, AT3G59270, Cand3, AT5G20447, AT5G57120, AT4G26960, AT1G68600, CARB,
AT2G27320, AT5G45850, AT5G46645, AT1G24310, AT4G00500, AT5G15950, AT1G51085, AT4G37130, AT3G01830, AT4G08960, AT1G43005, CEF, AT2G29679, AT1G69470, AT2G25970, SWEET4, MCM5, AT1G28530, PPAN, AT2G35612, AT1G76892, ABCB19, AT1G48810, AT4G27900, AT5G45275,
AT3G45310, AT4G35589, AT4G13263, AT3G49560, AT1G70180, RLP13, U4.2, RL1, AT1G21528, AT5G44150, AT1G07040, AT2G25550, SR1, AT2G25770, AT2G47780, KNAT3, MYB80, AT1G35920, GPK1, AT4G17616, SAG13, HSFB3, AT3G10510, NAC096, AT3G23255,
AT4G13760, AT2G23900, BGLU18, AT2G17940, AT2G41130, AT5G06278, AT3G58400, AT2G04135, PKR2, AT1G23770, AT3G51070, AT3G44805, AT3G13800, Tic22-III, DPA4, AT3G05685, AT2G27770, GH9B13, scpl6, AT3G06040, KAK, SMAP1, FH, AT2G16840, DML2,
AT1G76980, AT4G24630, SWEET1, AT3G49140, AT2G44530, TKL, THO5, CPC, AT5G39890, AT5G12350, AT3G18900, AT5G18360, AT2G44420, TOE2, AT5G32690, AOC1, AT5G13310, AT3G04310, RIC4, GRF8, AT2G33160, AT1G45160, SADHU1-2, MBD10, AT4G06594,
AT1G14640, PBCP, AT2G41800, PAP15, AT3G25014, AT1G30090, AT3G22670, NRT2.5, ANAC087, AT3G44790, AT2G16340, AT5G27750, AT2G19160, FRA8, HDG4, RAB7A, AT4G02655, AT1G19460, AT1G75140, AT2G34540, AT2G43670, B73, AT3G04445, AT3G46220, AT5G35610,
AT5G37470, AT5G54660, AT1G71850, AT5G57460, SEC10, FLA5, AT4G14740, RLM3, AT3G30413, AT3G56310, AT3G48400, AT1G76480, AT5G35800, AT1G23960, AT3G28220, ZCW7, TET6, AT4G24977, AT1G13930, AT1G61320, RSL1, MIR169h, AT4G19410, AT2G37070, CER9,
AT4G04655, BRX, MEE3, LBD37, AT2G31740, ARG1, ACS6, VIIIA, AT5G56840, AT3G15280, AT2G44070, SNRK2.2, TRB1, FLA20, AT2G05280, GRP4, AT4G11340, AT1G43030, AT3G33103, AT2G26030, AT5G08010, AIL7, MYB82, AT5G11242, AT2G12770,
AT4G09760, AT1G67420, PTAC14, AT4G03380, GolS1, AT4G10630, MAPKKK21, PEX4, LAC13, AT2G47090, AT3G10180, AT1G76185, LPA66, AT4G29690, AT5G57070, PRR7, AT3G58270, AT2G36895, AT3G62620, AT2G22426, MKK4, DIP2, AT3G06760, AT1G17400, APT3,
AT2G06400, AT3G45755, DIM1A, RL4, AT3G25060, ALY1, EML1, AT5G02460, AT2G28460, AT3G01160, AT2G34620, HMT-1, CDC48B, AT3G27800, AT2G02830, EDA1, AT3G58110, AT3G06620, AT3G27968, AT4G36680, DG1, KAT3, AT2G31018, BR6OX2, AT1G31030,
MIR172b, ST2A, BAM3, AtRZ-1c, AT2G20080, AT3G56770, BZIP61, EGL3, AT5G66631, AT5G54569, IDH1, AT2G20723, EMB1789, AT3G51930, AT4G30260, scpl46, emb1579, GAE6, MYC2, AT5G25930, IQD30, emb1441, AT1G02460, AT5G25410, AT1G20823,
PDK, SWAP70, AT4G03830, EMB2765, AT5G28050, MIPS1, AT1G10640, RPN1B, AT5G65030, AT1G22540, AT5G04700, AT1G64470, AT3G14260, AT3G03560, YUC9, AT4G12260, ABCG12, PPX1, AT5G18630, AT3G26390, AT1G67455, AT2G01973, TUB9, AT3G62110, RLP12,
AT4G01671, AT1G02740, PTAC12, AT5G25615, AT5G15550, AT1G62181, GSTF11, AT5G59270, AT4G38760, AT1G29160, CPK2, PP2-A14, AT5G01542, LBD35, EMB2788, AT5G39960, AT3G42400, AT5G44730, AT3G14890, AT1G50630, AT1G65230, RUG1, AT2G47560, KCS20, AGL80,
AT2G11330, AT2G14880, CDG1, AT2G01554, AT1G13970, AT4G27100, AT3G07810, FLA18, AT1G68250, AT2G33170, AT5G51570, PDE337, NUDX13, AT1G77640, AT4G00750, GLIP3, AT5G48775, AT5G14770, AT4G37080, AT5G57535, AT3G50625, INDH, CAF1, AT1G60630, AT1G32520,
UBP16, AT3G19010, AT1G49060, AT1G26470, WRKY22, AT2G18100, AT5G02970, AT3G02640, AT1G10455, MES16, AT5G40810, AT1G55470, AT5G37400, AT1G73350, AT3G17830, LTI78, ZFP7, MES12, AT3G02250, KCS7, MYB61, AT5G47430, AT5G41380, AT1G56660, TAF4,
AT5G27895, AT1G04890, SRF7, AT1G69520, CYCA3;4, AT2G27080, AT3G22350, UBP15, JOSL, AT2G25330, AT1G58055, AT5G01170, AT2G41050, AT1G74750, GSL1, AT5G18540, ARF1A1C, WPP3, ARR11, AT3G57580, PRS3, AT3G25450, AT2G47960, GLX2-5, ATB2,
AT5G24155, UPL4, AT5G17262, AT5G45430, AT5G45310, AT3G61490, AT1G54955, RR24, ENO1, AT3G61370, AT2G19890, AT3G05858, AT4G03030, GATL6, AT3G59160, HK3, AT3G02460, AT3G28400, UPL6, SBE2.2, AT3G61390, AT4G16892, AT2G34030, AT2G22425, PSK6,
AT5G55860, AT1G77810, AT3G30820, AT1G23110, AT5G47455, CDPK2, AT5G03510, KAI2, HHP3, AT4G16500, WPP1, C4H, SPK1, MEE27, AT3G49490, AT5G25940, AT3G29180, AT4G16790, AT4G27880, AT4G22560, ERO2, AT2G16505, AT3G09380, AT3G62380, EXPA15,
CYP71B35, KUP3, PGDH, AT1G60460, MIR156e, REN1, ESE2, GR-RBP1, AT3G01185, ARF1, AT5G06420, AT1G32680, AT3G45210, AT5G15790, AT1G75295, AT4G26370, AT5G41250, AT4G17420, AT2G24300, AT5G06410, AT2G24395, AT1G66300, AT5G46130, AT2G40390, AT4G20350,
AT2G20650, ICL, AT2G06950, SLD2, RSL2, AT3G27390, CYP715A1, NFU2, AT5G55270, AT5G16740, MED8, AT4G04560, NPG1, HMGB6, AT3G62422, PUB22, TIM, scpl22, AT4G24170, UMAMIT33, PNM1, ENODL16, AT1G48550, UCL1, GBF6,
AT5G26015, LPAT2, HGO, AT1G35400, ZIF1, AT3G24710, AT2G04490, AT3G21670, AT1G50603, AT4G31680, AT5G35460, MIR162a, AT4G37220, AtIPCS3, KCS3, AT1G55090, HEB1, CYP705A9, MIR169g, AT1G70380, AT1G67626, AT5G62140, ROPGEF9, AT1G69730, AT5G47050,
DAN1, AT5G39430, AT3G27910, RBP-DR1, TRM13, AT5G62910, AT4G07738, HB51, 4CL8, AT3G33055, MCT1, AT1G04570, AT2G04700, MIR172d, AT3G25670, AT4G13160, AT5G50110, CYP76C3, AT3G45750, AT1G11110, AT5G61530, AT1G23240, AT3G05725, LHY, SKP2B,
AT3G45560, CYP718, AT4G14905, AT2G14710, HYD1, GC2, AT5G24050, AT2G43600, AT4G32560, cPT5, Iqd4, AT5G36228, AT1G33970, MYB2, AT2G35613, TED3, AT3G13525, CLE41, AT4G38070, AT5G63680, AT1G48950, AT1G67238, AT1G02965, ABCG42, AT5G65687,
VOZ2, CLS, AT2G23067, AT1G23650, LecRK-I.9, AT2G40205, AT4G20362, AT3G09510, CYP77A4, CYC1BAT, AT3G57950, AT2G34740, AT4G15975, AT2G20270, AT5G07810, AT2G14415, AT5G35680, LpxK, AT3G04590, AT5G06830, XTH7, NRT1:2, ABCC13, AT2G27240, ATRX,
AT2G11851, BRCC36A, AT5G47900, AT2G41400, AT5G42370, AT4G32272, VSR4, CSP41A, AT5G04830, AT3G23633, FES1, STP9, AT1G76530, AT1G68040, AT3G47170, bHLH093, PAPS2, AGL17, AT1G60400, AT2G20590, PHT4;2, AT3G59320, AT3G32130, RLK, SUE4,
AUL1, ILL6, AT2G32560, AT5G46730, RER1B, AT5G17560, AT1G70990, AT2G14850, AT5G04250, AT3G11470, AT4G39700, AT4G31510, OBP2, AT5G54700, AT1G05370, AT1G03365, AT1G67870, NADK1, SUR1, AT5G14850, AT3G17670, AT2G35382, AT3G43654, ASD1, AT1G74140,
AT4G24970, AT2G46915, RRP41L, EIN3, AT3G31023, AT5G13610, AT3G07450, NUDT24, AT5G11840, AT2G22720, NADK2, AT4G16060, NCRK, APR2, AT1G05080, AT1G30910, PP2-B11, FLA12, AT5G49665, AT3G29630, AT1G16820, AT3G10912, RHS12, CYP71B2, AT5G42500,
AT4G09870, AT3G42471, AT5G66980, VND1, AT1G79720, STIPL1, RanBPM, RPS6, AT1G20530, AT2G10760, PAL3, CIP1, AT3G28918, MUM4, AT2G24660, PHT4;3, MUG7, AT5G64735, AT5G21080, AT1G63720, AT5G07580, AT3G55520, KNAT7, AT2G03140, MUG1,
PYL7, AT1G34470, AT3G48830, AT5G45780, UGT84A4, AT2G44210, AGO6, AT2G41640, GRF9, AT2G16450, MIR169a, CAT7, DPL1, AT5G64850, ATL63, AT5G60700, AT3G06130, AT1G79420, AGL83, LCR5, AT5G42146, EIR1, ZYP1a, BAG7, AT1G68160,
AT5G35926, AT1G62760, AT3G58830, DEL2, SDG16, NAS3, AT1G05170, MYB111, AT4G03364, AT4G30010, AT5G61990, AT4G10201, AT5G11850, HSFA6B, EDA18, AT3G06090, MPPBETA, AT1G56150, CAX2, HEC2, AT4G13955, TOE3, HMGB1, U2AF35B, AT5G32470,
AT1G31335, AT5G65520, AT5G44568, AT2G35880, AT5G53895, PME3, RPL23AB, AT4G01340, LACS8, CRSH, HST, AGL71, CAND1, ARV2, GONST1, AT2G11485, AT5G20220, bZIP23, LBD5, AT5G18633, ARI5, AT5G25630, Hop2, AT4G05540, AT1G79470,
AT4G12740, AT5G20670, HIRA, AT5G19640, CYSD1, RUP2, AT1G56420, PTAC5, TIP1, AT1G32730, BGAL14, AT5G60966, AT4G27560, AT3G26511, DFL1, MLP31, AT1G76290, CLC-B, NTT1, D27, PI-4KBETA1, AT1G35590, AT5G53750, RHS8, GATL10,
SOT7, AT4G13030, NADP-ME3, RPK2, AT4G37850, PFA-DSP5, AT1G34220, AT4G03610, LTPG2, AT5G54030, SRO3, EOL1, ASP4, AT1G03560, AT3G25570, AT4G14251, AT4G14200, AOX1A, NHX1, AT3G24200, AT4G27640, EMB2769, AT4G28440, AT1G70420, AT2G28140,
AT3G57170, AT3G11890, AT1G48860, ATCHX5, AT3G11760, PP2-A9, AT5G59190, PHOT1, AT4G18520, AGL103, AT3G53830, WRKY48, ARI8, AT4G32270, ECT10, AT5G47690, AT5G45410, YUC5, AT3G56277, CNGC10, AT5G47380, AT5G37590, MYB90, ACT8, HAOX1,
PLA2-BETA, AT5G25430, KP1, AT3G32047, AT4G18150, AT4G38060, SK14, AT2G37700, AT4G25890, AT1G47380, AT4G09150, ABCG40, AT4G19510, AT5G37490, POP2, EFR, AT4G32630, AT2G30460, AT5G51800, AGL33, ERL2, AT3G01360, EXPA8, CAT6, AT5G46710,
ICK3, AT1G19930, AT4G26542, GPX5, AT3G15490, AT1G16320, AT3G13310, DPD1, SYTD, LHW, LIP2, GER3, GUN5, AT1G14710, AT1G24240, AT3G22210, AT3G11165, TBL30, AT4G06491, AT2G37120, OPT2, AT2G14830, AT1G67250, SCN1, PHT1;5,
AT5G04045, FBS1, AT3G53930, AT4G13780, BRG3, HPR3, AT4G15470, AT1G79030, AT2G38070, AT3G27330, AT4G28310, IPT7, AT4G33060, AT3G10240, AT2G44280, FRO8, AT5G35732, AT1G66930, AT1G61170, AT4G22120, AT3G63400, AT4G06676, AT1G29140, AT1G05291, PLL5,
AT3G46930, GRX480, AT5G13030, EMB3120, AT4G08053, AT1G61080, AGD5, ABCA7, NF-YA4, AT3G24517, AT1G22100, AT4G31070, AT2G13272, AT1G04645, AT2G34123, PUP9, AT5G58005, AT5G18407, AT1G69572, AT1G76050, AT5G61970, SIP1;2, CPK15, CYP86B1, SOB5,
LFY, NADP-ME1, AT5G23400, AT5G44260, AT1G05870, AT2G30730, AT3G54470, CYP89A3, AT1G15385, TK1b, AT4G22190, NUDX14, AT3G21710, AT3G31990, BPC1, SYP131, AT1G16489, CYP704B1, CVL1, BBX29, AT1G75150, AGD15, AT3G52480, PDF1A, NRPB8B,
AT5G14430, MORF4, AT4G03660, AT4G34588, AT1G69360, CID5, PHO1, PYRD, AT5G49090, AT5G28240, AT5G51680, AT4G33920, RLP16, SNL5, RPS15AD, THI2.2, AT1G20970, RbcX1, AT4G25610, AT1G31380, AT2G40650, AT5G04880, EMB1873, NHX6, AT2G17280,
TIP1;3, AT4G29490, PRORP1, MYB56, AT1G54217, AT1G72700, ARF4, AT1G76640, VPS15, AT5G61260, AT5G54064, AT1G52191, AT5G08630, AT2G36261, AT5G22390, ICR1, AT4G04525, BGLU35, VPS2.3, AT3G55860, AT4G12580, AT2G17630, AT4G21780, AT5G11750, SSL1,
CXE17, AT4G19750, AT5G54990, AT5G60390, PMI1, AT1G78880, AT3G15040, AT5G21030, PLL3, MOS11, AT2G38480, GAMMA CAL2, AT3G23620, ARA-2, AT2G47880, FT, AT3G59670, AT4G02910, AT4G16660, MUR4, AT5G43535, AT3G15710, OVA9, MIR396b, MYB58,
AT5G51150, AT5G27395, AT5G06890, ARABIDILLO-1, GGT1, AT4G14276, AT3G42950, AT1G58235, AT5G66720, SIR, AT3G10250, NIT1, AT3G58140, AT5G37240, AT1G51970, AT1G33080, RLP35, AT2G03821, BRCC36B, AT1G07300, AT2G19010, AT1G48325, PDCB5, AT5G17340, TBL7,
AT1G30660, AT1G01450, AT2G03020, IPS1, CIPK15, AT5G38310, HVA22J, GGPS2, AT3G27640, AT5G07620, MBD6, AT5G53144, AT5G11416, AT1G47910, SUS2, AT3G28865, AT1G13448, AT5G27925, AT4G00390, ATN1, AT1G44840, AT5G18362, AOP1, AT3G57880, AT3G28200,
AT4G16710, AT5G07850, AT5G01130, LAC1, LIG1, AT4G05584, AT3G06870, AT5G09240, AT5G45570, AT1G66810, CXE16, AT4G08550, AT1G20820, AT4G29950, AT1G64310, AT3G06437, NAC028, AT5G44065, AT4G14970, AT2G02590, AT3G48770, AT1G65690, AT5G49138, THI2.1, AT1G19750,
CYP721A1, SIS, APG12B, EIF2 ALPHA, AT1G49050, NGA1, SGR2, NFC5, MDAR4, MYB55, SHH2, AT5G62840, AT5G54780, AT3G02690, AT4G22030, BRL3, AT1G58230, ARF17, AT5G41330, RBP31, RR3, SCL1, AT5G02690, PMD1, CAMBP25,
ADF4, AT5G43211, ATFP8, TPR15, SOBIR1, AT1G80831, AT5G12450, FMO GS-OX2, AT5G44820, AT2G22905, AT5G65166, AT4G11030, AT3G59570, ADR1-L3, PRP40C, AT1G20940, AT3G06200, AT1G12000, AT5G52130, MOL1, DMC1, AT1G80620, APL, AT1G09890, MAPKKK16,
AT3G45760, CYP78A10, AT2G14940, AT4G18220, AT1G29830, AT5G24775, TRM25, ATXR2, LARP1a, AT1G62421, AT4G21865, AT3G07940, AT2G05270, AT5G54340, AT5G52610, AT5G61340, NDB4, XTH28, AT1G55760, AT1G30890, AT5G08420, PRXCB, AT2G33710, MYB73, GSTU12,
AT5G62900, AT3G05540, RPA32B, AT1G54120, AT1G17160, AT1G12810, CYP77A6, AT1G21540, AT1G23140, NRT1.9, AT5G14900, UMAMIT47, AT2G36724, AT4G30020, CLE2, AT1G35435, AT2G04610, ACX4, AT1G68820, CSLA11, ILA, AT3G23470, AT5G57270, BOU, AT5G60150,
AT5G45280, IPT5, AT5G49220, ACS7, AT1G13755, AT3G08890, ABCG21, AT5G09770, ABCC7, AT2G43230, AT3G11745, AT2G16592, AT4G17430, AT5G52880, AT1G65485, AT3G21300, Fes1B, PRXQ, AT1G61050, AT2G01560, NRP1, P5CR, AT4G39420, AT1G26720, AT4G37235,
AT4G13615, TBL11, NRT1.5, AT3G51075, DEL3, AT1G09400, AT5G40530, RGF3, AtATG18a, AT1G03240, AT1G06690, ABH1, AT1G67340, AT3G51500, HAG1, NEDD1, CDPMEK, AT4G15660, AT1G29640, AT2G23790, AT5G46910, AGD6, PAHX, AT3G12180, AT5G03320,
TPX2, AT3G30200, MHX, HEXO2, AT2G20050, AT1G63980, AT2G33760, AT2G01090, WRKY53, AT1G42924, PUM7, SS3, PI4K GAMMA 7, AT3G22770, AT4G33905, AT2G21230, MIR319a, BRK1, MC9, AT5G49170, BST1, SIB1, AT1G32630, COBL11, AT4G25160,
DREB26, AT1G06250, AT3G56480, AT3G62940, AT3G17750, AT3G53980, AT2G01275, AT5G44540, SDE5, AT5G37920, AT4G01530, MIR390b, AT1G03320, AT3G30715, AT2G41745, AT5G11350, AT4G13968, AT3G21910, AT5G44090, CSN6A, APEM9, AT1G67460, MED31, ECR1, AT4G19820,
NAPRT1, HRS1, AT1G24130, AT2G41550, AT4G29050, PYL13, LOS2, AT5G49680, HXK1, AT3G59890, AT2G22030, AT1G27200, GGP3, AT3G20085, AT1G48912, PUB8, AT2G37400, AT1G17490, GIF3, NUDX26, PCNA1, AT1G42420, SAM-2, AT5G37620, RANBP1,
MUM2, CYSB, DGK7, TPS04, AT3G53330, AR192, AT1G09794, AT1G21590, KEG, AT1G36730, AT3G26820, AT4G23970, AT3G30110, RDM4, AT4G03890, AT3G11310, AT2G36410, AT1G22410, BSL3, AT5G25530, AT1G03820, APS3, AT2G36330, ZPR1, GTG2
